ESCRT II complex
Caenorhabditis elegans, Gene Ontology annotations

An endosomal sorting complex required for transport and functions downstream of ESCRT I complex. It consists of the class E vacuolar protein sorting (Vps) proteins and is required for the membrane recruitment of ESCRT III complex and binds to ubiquitinated cargoes.

Identifier: GO:0000814
Parent terms: is a ESCRT complex; is a membrane protein complex; part of endosome membrane
Aspect: cellular component
Evidence codes: IBA biological aspect of ancestor; IEA electronic annotation

Genes annotated directly (3):
- vps-22 (Vacuolar-sorting protein SNF8): part of, IEA; IBA
- vps-25 (Vacuolar protein-sorting-associated protein 25): part of, IEA; IBA
- vps-36 (Vacuolar protein-sorting-associated protein 36): part of, IEA; IBA
